cytoneme
Drosophila melanogaster, FlyBase phenotype annotations (phenotypic class, or the anatomical structure affected)

Genes whose perturbation gives this phenotype (1):
- hh (hedgehog): hh<ts2> (somatic clone) PMID:16177792
